# Rsf1 (Repressor splicing factor 1)

Organism: Drosophila melanogaster
Source: TransmiR v3, ChIP-seq

Level 1: binding at a predicted promoter (134):
dme-mir-3644, dme-mir-3641, dme-mir-11182, dme-mir-4981, dme-mir-308, dme-mir-974, dme-mir-4969, dme-mir-4911, dme-mir-10404, dme-mir-306, dme-mir-9c, dme-mir-9369, dme-mir-313, dme-mir-973, dme-mir-4961, dme-mir-4914, dme-mir-4942, dme-mir-3643, dme-mir-12, dme-mir-996, dme-mir-994, dme-mir-1013, dme-mir-8, dme-mir-4954, dme-mir-1006,
dme-mir-92b, dme-mir-966, dme-mir-iab-8, dme-mir-2b-1, dme-mir-972, dme-mir-3642, dme-mir-2283, dme-mir-4968, dme-mir-4951, dme-mir-4960, dme-mir-4918, dme-mir-92a, dme-mir-4980, dme-mir-4944, dme-mir-79, dme-mir-33, dme-mir-1015, dme-mir-2495, dme-mir-991, dme-mir-4967, dme-mir-2494, dme-mir-982, dme-mir-4964, dme-mir-9382, dme-mir-1003,
dme-mir-4984, dme-mir-4953, dme-mir-283, dme-mir-312, dme-mir-1000, dme-mir-3645, dme-mir-4943, dme-mir-1012, dme-mir-9375, dme-mir-310, dme-mir-1016, dme-mir-4971, dme-mir-4957, dme-mir-4948, dme-mir-998, dme-mir-2501, dme-mir-1010, dme-mir-193, dme-mir-190, dme-mir-980, dme-mir-281-1, dme-mir-304, dme-mir-2a-2, dme-mir-9388, dme-mir-9370,
dme-mir-4940, dme-let-7, dme-mir-4974, dme-mir-992, dme-mir-100, dme-mir-4946, dme-mir-2500, dme-mir-2279, dme-mir-11, dme-mir-2493, dme-mir-4977, dme-mir-125, dme-mir-2a-1, dme-mir-2496, dme-mir-4949, dme-mir-375, dme-mir-4962, dme-mir-965, dme-mir-970, dme-mir-999, dme-mir-2b-2, dme-mir-4919, dme-mir-2497, dme-mir-87, dme-mir-967,
dme-mir-4910, dme-mir-318, dme-mir-2489, dme-mir-4915, dme-mir-9372, dme-mir-9379, dme-mir-281-2, dme-mir-303, dme-mir-263a, dme-mir-279, dme-mir-9384, dme-mir-4987, dme-mir-1001, dme-mir-iab-4, dme-mir-9374, dme-mir-4956, dme-mir-10, dme-mir-4965, dme-mir-9380, dme-mir-13b-2, dme-mir-317, dme-mir-2498, dme-mir-995, dme-mir-4912, dme-mir-9377,
dme-mir-315, dme-mir-311, dme-mir-9b, dme-mir-4952, dme-mir-988, dme-mir-4972, dme-mir-7, dme-mir-276a, dme-mir-2492
